# HP_ABNORMAL_SCALP_MORPHOLOGY

Organism: Homo sapiens
Source: MSigDB 2026.2.Hs, Human Phenotype Ontology

Abnormal scalp morphology. Any anomaly of the scalp, the skin an subcutaneous tissue of the head on which head hair grows. [https://orcid.org/0000-0002-0736-9199]

Members (493):
AARS1 ABCA12 ABCC9 ACD ACTB ACTG1 ADA2 ADAM17 ADARB1 ADNP AEBP1 AFG2B AHSG AIFM1 AIP ALDOA ALG11 ALG12 ALG9 ALOX12B ALOXE3 ALX1 ALX3 ALX4 AMOTL1
ANKRD11 ANKRD17 ANTXR1 APC APC2 APCDD1 ARHGEF2 ARID1A ARID1B ARID2 ARX ASCC3 ASH1L ASPRV1 ASXL1 ATP6V1B2 ATR ATRIP ATRX ATXN7L3 AXIN2 B3GALT6 B3GAT3 B4GALT7 BANF1
BICRA BORCS8 BRAF BRCA1 BRD4 C3orf52 CACNA1C CAPRIN1 CARS1 CAV1 CBL CBS CCDC22 CCNK CDC42BPB CDH1 CDH2 CDH23 CDH3 CDK13 CDK5 CDSN CENPE CEP152 CEP295
CEP63 CHN1 CHRNG CHST3 CIT CLCN3 CLDN1 CNOT3 CNTNAP2 COG5 COG7 COL17A1 COL18A1 COL3A1 COL7A1 CPAP CPLX1 CPOX CREBBP CRIPT CST6 CTBP1 CTCF CWC27 CYP4F22
DBR1 DCLRE1B DCLRE1C DEAF1 DHRS3 DHX30 DKC1 DLX4 DNA2 DOCK6 DOCK7 DONSON DPF2 DPH1 DPH2 DPM2 DSC3 DSG4 EBF3 EBP ECM1 EDARADD EDEM3 EFEMP1 EFNB1
EIF5A ELFN1 EMC1 EP300 EPS8L3 ERCC2 ERCC3 ERI1 ERMARD EXT1 FAS FAT4 FGD1 FGFR2 FGFR3 FGFRL1 FIG4 FILIP1 FKRP FLI1 FLNA FRAS1 FREM1 FREM2 FRMD4A
GATA1 GDF11 GDF3 GDF6 GJA1 GJB2 GJB6 GMPPA GNB2 GNE GPR101 GTF2E2 GTF2H5 GTF3C3 GTPBP1 GTPBP2 H1-4 H3-3A H4C5 HDAC4 HDAC8 HEATR3 HIVEP2 HLA-B HLA-DRA
HLA-DRB1 HNF1B HPGD HR HRURF HS2ST1 HSPG2 HTRA1 HUWE1 HYAL2 HYOU1 IFIH1 IFT140 IGF1 IGF1R IKBKG INPP4A INSR INTU IPO8 IRX5 ITGA3 ITGB4 ITGB6 ITPR3
JARID2 JKAMP JUP KANK2 KAT6B KCNH1 KCNJ8 KCNN3 KCTD1 KDF1 KDM1A KDM4B KDM6A KDM6B KIFBP KLHL24 KMT2A KMT2D KNSTRN KRAS KREMEN1 KRT14 KRT17 KRT25 KRT6B
KRT74 KRT83 LAMA3 LAMB3 LAMC2 LEF1 LETM1 LIG4 LIPH LIPN LMNA LMX1B LPAR6 LRP1 LRP2 LRPPRC LSS LTV1 LZTR1 MAB21L1 MADD MAF MAFB MAN2B1 MAP2K1
MAP2K2 MAP3K7 MAPK1 MAPRE2 MAU2 MBD5 MBTPS2 MDGA2 MED12 MED13L MED16 MED25 MEGF8 MEIS2 MEOX1 MGAT2 MID1 MMP1 MPLKIP MRAS MSX2 MYH3 MYO18B NAA80 NANS
NAXD NBN NDE1 NECTIN4 NELFA NF1 NFIX NFKBIA NHP2 NIN NIPAL4 NIPBL NOP10 NOTCH2 NOTCH3 NOVA2 NR3C1 NRAS NSD1 NSD2 NSDHL NSMCE2 NTRK1 NUDT2 NUP85
OCRL ODC1 P4HA2 PACS1 PAN2 PARN PCGF2 PCNT PEPD PEX1 PEX19 PEX6 PGAP1 PHF8 PI4KA PIGA PIGB PIGG PIGK PIK3C2A PIK3CD PKP1 PLEC PLK4 POLR1B
POLR1C POLR1D POLR3A PPP1CB PPP1R13L PPP1R15B PRDM13 PRKD1 PTDSS1 PTPN11 PTPN22 RAB18 RAB3GAP1 RAB3GAP2 RAD21 RAF1 RAG1 RAG2 RALGAPA1 RASA2 RBBP8 RBL2 RECQL4 RERE RHOA
RHOBTB2 RIN2 RIPK4 RIT1 RMP64 RNF113A RNU12 RNU4ATAC RPL11 RPL15 RPL18 RPL21 RPL26 RPL27 RPL31 RPL35 RPL35A RPL5 RPL8 RPL9 RPS10 RPS15A RPS17 RPS19 RPS20
RPS24 RPS26 RPS27 RPS28 RPS29 RPS7 RRAS RRAS2 RTEL1 SALL4 SASH1 SAT1 SATB1 SCNM1 SDR9C7 SETD2 SETD5 SF3B4 SH2B1 SHOC2 SIN3A SLC12A6 SLC25A24 SLC26A2 SLC27A4
SLC29A3 SLC35C1 SLC39A4 SLC9A7 SLCO2A1 SMARCA2 SMARCA4 SMARCB1 SMARCC2 SMARCD1 SMARCE1 SMC1A SMC3 SMO SMPD4 SNRPE SOS1 SOS2 SOX11 SOX18 SOX4 SPECC1L SPEN SPINK5 SPOP
SPRED1 SPRED2 SRCAP SRY STAG2 STT3A SULT2B1 SVBP SYT1 TAF6 TARS1 TBC1D20 TBC1D24 TBL1XR1 TBX15 TBX2 TCF12 TCOF1 TECPR2 TERC TERT TFAP2A TGM1 THOC6 TINF2
TMCO1 TP53 TP63 TRAIP TRIO TRMT10A TRPM3 TRPS1 TSC1 TSPEAR TSR2 TTC5 TTC7A TWIST1 TWIST2 UBA2 UBAP2L UBE2A UBR1 UGP2 UROD UROS USB1 USP48 USP8
VAC14 VPS13B VPS33A VPS51 WASHC5 WBP11 WLS WNT10A WNT4 WRN WSB2 XYLT2 ZBTB20 ZC4H2 ZFX ZIC1 ZNF699 ZRSR2

Exact source: HP:0001965
